microRNA set: formation of radial glial scaffolds (GO:0021943)
Species: Homo sapiens
Database: miEAA, GO Annotations indirect mature

microRNAs (43):
hsa-miR-106b-5p, hsa-miR-1206, hsa-miR-1266-3p, hsa-miR-1277-5p, hsa-miR-132-3p, hsa-miR-3149, hsa-miR-4502, hsa-miR-5000-5p, hsa-miR-548a-5p, hsa-miR-548ab, hsa-miR-548ad-5p, hsa-miR-548ae-5p, hsa-miR-548ak, hsa-miR-548am-5p, hsa-miR-548ao-5p, hsa-miR-548ap-5p, hsa-miR-548aq-5p, hsa-miR-548ar-5p, hsa-miR-548as-5p, hsa-miR-548au-5p, hsa-miR-548av-5p, hsa-miR-548ax, hsa-miR-548ay-5p, hsa-miR-548b-5p, hsa-miR-548bb-5p,
hsa-miR-548c-5p, hsa-miR-548d-5p, hsa-miR-548h-5p, hsa-miR-548i, hsa-miR-548j-5p, hsa-miR-548k, hsa-miR-548o-5p, hsa-miR-548w, hsa-miR-548y, hsa-miR-5585-5p, hsa-miR-559, hsa-miR-568, hsa-miR-5692a, hsa-miR-6516-3p, hsa-miR-7849-3p, hsa-miR-8054, hsa-miR-8068, hsa-miR-944
